# autosomal recessive distal renal tubular acidosis 3 with or without sensorineural hearing loss

Organism: Homo sapiens
Source: Alliance of Genome Resources disease annotations
Evidence codes: IAGP association of genotype and phenotype

A renal tubular transport disease characterized by the failure of the kidney to produce an appropriately acid urine in the presence of systemic metabolic acidosis or after acid loading, due to failure of hydrogen ion secretion or bicarbonate reabsorption in the distal nephron that has material basis in homozygous mutation in the ATP6N1B gene on chromosome 7q34.

Associated genes (1):
- ATP6V0A4 (ATPase H+ transporting V0 subunit a4): implicated, IAGP

Identifier: DOID:0061166
Synonyms: distal renal tubular acidosis 3, autosomal recessive; DRTA3; RENAL TUBULAR ACIDOSIS, DISTAL, 3, WITH OR WITHOUT SENSORINEURAL HEARING LOSS; RTADR
Parent terms: is a autosomal recessive disease; is a sensorineural hearing loss; is a Distal Renal Tubular Acidosis
